HP_BRONCHITIS
Homo sapiens, MSigDB 2026.2.Hs, Human Phenotype Ontology

Bronchitis. Inflammation of the large airways in the lung including any part of the bronchi from the primary bronchi to the tertiary bronchi. [https://orcid.org/0000-0002-0736-9199]

Exact source: HP:0012387

Members (79):
UBAP2L, IGHG2, SMARCA2, NOS1, SYK, DNAAF4, DOCK11, RPGR, DNAAF5, TAP1, DNMT3B, DNAI1, HYDIN, ODAD2, GUSB, RAC2, ODAD3, COPZ1, SEC61A1, TAP2, DNAJB13, CD79A, IFT140, CD19, ZMYND10,
CFAP298, HLA-DQB1, CFAP221, SPAG1, TNFRSF13C, CCDC40, CR2, CARMIL2, MGP, SERPINA1, NFKB2, CFTR, ICOSLG, IL10RB, SGSM3, IL17RA, TAFAZZIN, IFT54, SCNN1G, DNAH7, ITPR3, HLA-DQA1, NBN, NHEJ1, BLM,
USP26, TM2D3, CCDC39, IGKC, RNU4-2, ICOS, CD79B, DPP9, DRC2, RSPH4A, ZBTB24, CFAP54, ALMS1, CRLF1, TNFRSF13B, DRC4, GNPTAB, IL2RG, ATM, CACNA1C, DNAAF1, DNAAF11, SCNN1B, RFX7, SCNN1A,
RNF168, SLC34A2, POLD1, MAGT1
